Organism: Dictyostelium discoideum
Source: Gene Ontology annotations
Aspect: biological process
Evidence codes: IMP mutant phenotype

Genes annotated directly (1):
- alxA (ALG-2 interacting protein X): acts upstream of or within, IMP PMID:15708561

Further genes annotated to more specific terms (1):
srfA

GO term: positive regulation of sporulation resulting in formation of a cellular spore
Any process that activates or increases the frequency, rate or extent of sporulation.
Identifier: GO:0045881
Synonyms: up regulation of sporulation; up-regulation of sporulation; upregulation of sporulation
Parent terms: is a regulation of sporulation resulting in formation of a cellular spore; is a positive regulation of sporulation
Regulates: positively regulates sporulation resulting in formation of a cellular spore
Child terms with annotated genes: positive regulation of asexual sporulation resulting in formation of a cellular spore (1)
